# GO0048854 brain morphogenesis

Organism: Homo sapiens
Source: miEAA, miRWalk GO mature

microRNAs (47):
- hsa-miR-217-5p
- hsa-miR-17-5p
- hsa-miR-562
- hsa-miR-19a-3p
- hsa-miR-214-3p
- hsa-miR-222-3p
- hsa-miR-93-5p
- hsa-miR-519d-3p
- hsa-miR-494-3p
- hsa-miR-23b-3p
- hsa-miR-21-5p
- hsa-miR-20a-5p
- hsa-miR-192-5p
- hsa-miR-100-5p
- hsa-miR-144-3p
- hsa-miR-23a-3p
- hsa-mir-106b
- hsa-miR-221-3p
- hsa-miR-19b-3p
- hsa-miR-30e-5p
- hsa-miR-183-5p
- hsa-miR-519c-3p
- hsa-miR-30a-5p
- hsa-miR-101-3p
- hsa-miR-216a-5p
- hsa-mir-106a
- hsa-miR-30b-5p
- hsa-miR-103a-3p
- hsa-miR-181b-5p
- hsa-miR-141-3p
- hsa-miR-155-5p
- hsa-miR-29b-3p
- hsa-miR-29a-3p
- hsa-miR-335-5p
- hsa-miR-215-5p
- hsa-miR-107
- hsa-miR-26b-5p
- hsa-miR-375-3p
- hsa-miR-22-3p
- hsa-miR-106b-5p
- hsa-miR-519a-3p
- hsa-miR-423-5p
- hsa-miR-193b-3p
- hsa-miR-484
- hsa-miR-26a-5p
- hsa-miR-615-3p
- hsa-miR-18a-5p
